Organism: Caenorhabditis elegans
Source: WormCat

Genes (4):
hcf-1, leo-1, M106.7, T23H2.3

Category: Transcription: general machinery: RNA Pol II: other
